Organism: Homo sapiens
Source: KEA3, PhosphoSitePlus 2021 library
Content: substrates from PhosphoSitePlus

Substrates (25):
NFKB1, ESR1, ELAVL1, AMBRA1, CCND1, REL, COPS5, CREBBP, FOXO3, NFKBIA, MTOR, NFKB2, NCOR2, RELA, TRAF4, FOXA2, BBC3, MAP3K14, RELB, ATG16L1, CTNNB1, MTURN, NCOA3, BCL3, TAX1BP1

Kinase: CHUK (component of inhibitor of nuclear factor kappa B kinase complex)
